EGR1
Homo sapiens, Harmonizome dataset JASPAR Predicted Transcription Factor Targets

early growth response 1. The protein encoded by this gene belongs to the EGR family of C2H2-type zinc-finger proteins. It is a nuclear protein and functions as a transcriptional regulator. The products of target genes it activates are required for differentitation and mitogenesis. Studies suggest this is a cancer suppressor gene. [provided by RefSeq, Dec 2014] (NCBI Entrez Gene Database, 1958)

Link: http://www.ncbi.nlm.nih.gov/gene/1958
Set type: transcription factor
Association: target gene-transcription factor associations predicted using known transcription factor binding site motifs
Measurement: association by computational motif search

Genes (685):
UBE2K, HNF1B, TRAF5, NAA16, ANKRD13D, PDE3A, BMP8A, GCM2, PPP2R5C, ST7L, STAT5B, SEC14L1, ATXN2L, TCFL5, CRIP2, TAOK2, EGFLAM, AEBP2, ID1, MYB, GKAP1, CRTC3, ABCB4, TRAM2, ITM2B,
SLC7A1, FHIP2A, KIAA1755, RAE1, ERO1A, PRDM1, MAD1L1, MYDGF, SCAMP2, MOAP1, SPTSSB, DVL1, WRAP53, GRIN2C, ABO, KDSR, HEBP1, NCOA4, RSPO1, KIFC3, PRRT1, NPDC1, CTHRC1, FHL1, MAD2L1,
CCND1, CRHR2, CELF4, DNAJB6, ANKRD50, TMEM8B, KCNK13, COXFA4, KBTBD2, GRB2, SLC29A4, FAM217B, MED13, COX6B2, ARHGEF26, ZNRF1, CDK9, GCHFR, CTDSPL, SYN1, KCNH7, QSOX2, ARPC4-TTLL3, TRABD, MAOB,
CDIP1, LPGAT1, DROSHA, FGF18, PTAFR, ALOX5, NR1D2, SBF1, TAFA5, EHBP1L1, REST, TTC28, ZCCHC12, SBF2, OGFOD3, LRRC45, PRPF39, WNT9B, PDE7B, SSBP3, PACS2, CRTC2, PTPRZ1, KLF11, TMEM38A,
TXLNG, SP4, GPRC5B, ORAI2, CDC42BPA, EMID1, RUNX1T1, LRFN4, ERCC6L, FHIP1A, ELAVL2, CREBBP, IMPDH1, GCNA, RXRA, GPR162, BMP2K, AOPEP, GK, CUX1, FBLIM1, GREB1L, WWC3, SNAI1, KDM1B,
WDR53, CPNE7, CASP9, COX4I2, PKP2, PTGIS, SPPL3, ZDHHC18, NEUROG1, RABL6, FOXI1, FBXO47, SPSB4, DMC1, SKIL, C2CD4C, KL, NOL4L, GDF10, PPARA, LSM5, NAA50, ATF3, ZBTB7B, EEF1A2,
CHMP1A, CD151, MSL3, ABCB10, CENPV, DUSP1, CHD6, PDIA2, ZC3H12A, PHF19, CCDC40, FAM124A, AJAP1, FPGS, NFATC1, POGLUT3, ADCY8, AFAP1L1, VAMP7, ULK1, PLAAT1, PUSL1, LIMD2, SKI, FNDC5,
PHF10, KREMEN2, PRTN3, C1QC, TWIST2, SLC9A2, NFATC3, PDGFA, GPBP1, IL3, CHST9, RPL7A, FYN, RTN2, FZD8, CBLB, RNF214, FRS3, RPUSD4, SELENOM, EPAS1, UPP1, PTCH1, TEAD4, GAS1,
TRPM3, CAMKK2, DPH3P1, DNAJC16, LYSET, ATP7A, NELFA, STAU1, PREX1, WDFY4, CCZ1, TSHZ3, TGFB1, CERS4, TMEM105, KRABD3, FBXL16, CHRAC1, PODXL, NOB1, BRD3, GDF15, FLT1, FOXF1, IQGAP1,
SLC5A6, TMPRSS2, JARID2, TMEM187, TUBB2A, CMIP, SMAD7, ALDH2, C7orf57, H1-2, DLX3, AUTS2, RBBP7, COX5B, ZNF512B, TMEM151A, ACSL4, STRA13, IFT27, ACE, CCNT1, SP3, COL25A1, TP53, FAM221B,
CACNA1B, SLC9A3, C9orf72, GMPS, NUDT4, HPSE, VAMP2, GALE, ITGB1, PIK3R1, KCNJ8, TVP23C-CDRT4, DHRS3, AMDHD2, RNF145, PRSS35, CTNNA1, TMEM253, CCL28, CFAP46, ARHGAP42, MTMR1, PLCD1, CAMK2B, EGR2,
CNOT8, SMPD1, DOK6, DCHS1, LARGE1, ICMT, LSR, SOCS1, LRRC4, BMI1, EBF4, FBXO24, ERF, PIP5K1B, THRA, WDR83, PER2, LMTK1, TMEM87A, MORF4L1, DRD2, NACC1, PIM1, TGIF1, SPATA31A5,
CBX6, LINGO1, MAX, PALS2, PRICKLE4, TCF12, SMURF2, RBFOX1, CASK, PTGIR, GPC4, HIVEP1, PSMD13, PPFIA3, RAC3, SCRIB, CELF6, ARPC2, IGF2, TBXAS1, NR2F6, CYTH1, TTC7B, ADAMTSL4, HES3,
MATK, PEMT, KCNK3, BID, GINM1, LHFPL6, C5orf22, PSMC3, NHS, COPG1, FLNC, ATP6V0A2, MOCS2, SEC16A, TSTD2, RAB20, YWHAZ, GFRA2, SH3BP4, DIP2C, LTBP2, MEMO1, E2F8, KMT5B, NEDD4L,
BARX2, INPPL1, CPPED1, CDC34, MITD1, SLC26A11, NANS, FOXO3, TTLL12, TLK2, PLEKHJ1, SACK1H, ZNF507, CSGALNACT2, IKBKG, KHDRBS3, C19orf73, PANK4, EGFR, MYO6, LRP6, FXYD7, SOX18, ZNF362, PPP2R5A,
ZFP90, ARHGEF7, TEX2, ARPC4, PDGFC, MCAM, CNOT1, TVP23B, CACNA1D, MCM7, CAMSAP2, PCSK2, CEP170B, ABHD6, PLEC, YES1, GINS2, DUSP4, KCNE3, FAM89A, TMEM255B, HBP1, KCNN2, CHFR, CAPN7,
HIP1, SCRT1, ZFYVE28, TENM4, ZNF322, RFTN2, F2R, UTF1, OARD1, VSTM4, ZNF480, ACTR8, HCN2, GADD45A, TNS2, ACTA1, TOX2, DUT, GUSB, WAC, BMPER, ENGASE, RASSF6, TSKU, NFKB1,
ATRNL1, PHF21B, PLEKHA7, PHIP, KNDC1, ELF4, TRIM24, PXDN, USP3, PRDX6, HYOU1, ACVR1C, RET, TMEM25, SH3GL1, CBFA2T3, FARP2, EXTL3, SOX1, TRIOBP, NECAB3, BMP8B, NSMAF, APOA1, CCNB1,
CHD9, TPPP, HIPK2, JPH3, RASGRP2, DUSP16, TVP23C, ISOC1, C9orf163, EEF1D, POLE, SIK2, OTUB2, DIO3, SPATA31A7, NSUN2, DNAJB1, TPRX1, MLLT6, SLC23A2, GNAQ, EIF1, CNNM3, DYNLT2, FAM76B,
VEGFA, ANKRD37, KPNA1, PJA1, DIP2B, ZNF782, F3, RAP1GAP, PATJ, RABEP1, KCNB1, ST8SIA5, TP73, TPMT, CAT, WNT3A, CD276, UGGT1, B4GALT1, DGKD, SLC12A2, PARD6G, PKN1, SYBU, ZNF664-RFLNA,
FKBP2, AGAP1, JUND, ENPP5, RBPMS2, AIG1, MSMO1, STAR, SOX8, ABR, PCID2, SULT2B1, SLC12A6, PTGFRN, ADAMTSL2, HSPG2, ZNF664, ZNF514, PLEKHA2, CASP3, SREBF1, DUSP6, EVI5L, CACNA1H, DAP,
KAT6B, CORO6, SSH1, NEO1, OTX1, GPR3, ELK1, PELI2, UTP4, EFCAB6, RAB6B, FN1, PCK1, EEFSEC, MIA3, CISD1, DUSP2, APPL1, UBALD1, EML4, DNAAF9, IL10RA, PDE12, CHRNA7, PKDCC,
ARFGAP1, NAB1, PLD5, RFPL2, SIRT3, EFS, STAG3, DPF1, FGFRL1, ECD, MACF1, PPP4R2, LHB, PCSK7, H6PD, SPTLC1, PDLIM4, FMNL1, SLC6A3, TUBB6, CASTOR3P, CDX1, ADAM15, DIDO1, HES4,
LAMA1, CYB5R3, GPR161, NPR3, SQLE, SMO, GTF2F1, PDP1, KIAA1614, REEP3, SPATA31A1, LYPD5, PCM1, CT62, HRH1, FBXL4, B3GNT2, AGO2, ZFYVE16, ADCK2, RAB26, ZNF592, STON1, SPATA31A3, RRAS2,
DUSP10, UBE2E3, UBE2E2, CCNK, NRG3, PTGES, KCNJ4, DTNB, PLEKHO2, NFIL3, RRP1B, ESRRG, PDE2A, SLC38A3, IPMK, SMIM7, MAZ, TNK2, EPN2, TIGD6, RASA3, FIGLA, RASA4, ZNF236, FBXL14,
DGKG, FGF2, PITPNM3, SETD5, BACH2, TRAPPC8, TSC1, CPLX1, CCDC92, BCAT2, DDX3X, CCR5, QRICH2, COG1, SPAG5, CHTF8, ATRAID, CCDC38, SHISA9, ID2, MYO1C, ZNF213, PURB, CLMN, TBXA2R,
ZNF596, SLC1A2, ZNF786, GCSH, ARHGEF40, CAMTA2, MX1, ACAP3, APOLD1, CSNK1G2, SF3A2, NR4A3, PRKACA, NPAS3, OSM, STX17, ZNF853, SDK1, NAA10, CDH2, PGGHG, AZIN1, CBLN3, FOXA1, TOX,
DBN1, INHA, TRAF3, MSI2, KDM7A, PPARG, CDV3, NCAM2, DPYSL3, IL2RB
